Organism: Homo sapiens
Source: ChEA3, GTEx co-expression library
Content: the 300 genes whose expression follows the factor's most closely across GTEx samples

Co-expressed genes (300):
SMAGP, VPS4B, PHACTR4, SLC25A43, PTK6, CRYBG1, TTC22, TMEM184A, CAPN1, CD2AP, FUT6, RHOD, MALL, CLINT1, FRRS1, EPHA1, PPL, FUT3, CPNE3, C6orf132, SPINT1, STAP2, RAB25, VSIG10L, TMOD3,
GOLPH3L, SOWAHC, S100A14, PYM1, MAB21L4, S100A16, ZDHHC13, ESRP2, ACOX3, TXN, EPS8L2, SLK, ZNF185, CRYBG2, EVPLL, CYSRT1, EPHA2, GID8, TXNDC17, BMAL2, RNF223, RAET1E, SACK1H, TMEM40, DHRS1,
CDCP1, ZBTB5, PIGN, CRB3, ENDOU, MUC21, EPS8L1, A2ML1, RIPK4, STX19, LAD1, FAM135A, DSC2, TRIM16, NIBAN2, IL1RN, RAET1L, CNFN, BARX2, ZNF561, MAL2, ZNF562, CSTA, NMU, PAX9,
LINC02178, MEAK7, ESRP1, EHF, TPRG1, C19orf33, SCEL, CTNND1, GRHL3, ESPL1, SPRR3, KRT78, GRB7, PRSS27, RREB1, TACSTD2, PROM2, MREG, PKN2, CBLC, ARF6, ERO1A, TVP23B, GIPC1, GRHL1,
KRT4, EIF6, PLEKHG6, NIPAL1, DSG3, SDCBP2, EMP1, PADI1, C1orf116, DSG1-AS1, RELCH, MGST2, TMPRSS11B, TDG, SH2D4A, EVPL, TMPRSS11E, VPS25, OTOP3, TTLL12, GGT6, CDKN2B, SPINK5, RNF222, CCDC120,
CRNN, C15orf62, ZDHHC5, TMPRSS4, OR7E14P, TGM1, ECM1, TPRXL, GBP6, NCCRP1, BICDL2, ANXA1, CHMP4C, TMPRSS11BNL, SACK1A, TUBA1C, TGM3, SERINC2, VANGL1, PDS5A, TMEM79, HES2, CSTB, SERPINB13, STK24,
EDAR, N4BP3, MACC1, PRRG4, ADH7, KDF1, GSTP1, MPZL2, USH1G, DUSP11, KRT13, KLK13, SOWAHB, TMPRSS11F, GPR157, KLF5, PKP3, TMEM45B, GDPD3, RIOK3, FAM110C, INAVA, CRCT1, GALNT1, GJB2,
ZBTB7C, RHCG, LRATD2, TICAM1, MAL, UGT1A7, S100A10, MAB21L3, GPR78, OAZ2, CDH1, PRAF2, SULT2B1, EBPL, SLC10A7, CAPN14, KLK11, SDC1, LINC00958, RAB10, PLD2, KLK10, GPR87, TBX6, OR7E91P,
MYO5B, RABGGTA, SH3GL1, LYPD2, IQANK1, SPRR1A, PLEKHN1, FABP5, FALEC, RBAK, LPAR5, CLCA2, COX10-DT, RARG, AMMECR1, LINC02487, RHOV, TTC9, SAMD5, CIMAP2, EPIST, KCTD5, SSH3, LYPD3, SLC35A3,
LY6D, SCAMP2, CCDC92, HOXA1, TMPRSS11GP, GRTP1, ZNF426, TP53I3, PGM2, LINC01269, VAMP8, TMPRSS11A, CCNC, CRABP2, SHPK, SERPINB2, SRD5A1, RCOR1, IVL, SCNN1B, ZNF431, CALML3, CLDN7, SAMD9, AFDN,
SH2D3A, PITX1, IL18, ZSWIM4, UMPS, QARS, FTLP10, ST14, F11R, CLIC3, CLCA4, RNF225, USP6NL, LRBA, NLRX1, LINC00330, PLD1, AQP3, PRSS22, GRPEL2, PDCD6IP, LPIN3, RAB38, NAA20, CWH43,
SERBP1, AP2B1, PCDH1, ZNF430, SOX15, GRHL2, ARK2N, EPGN, FBXW10B, IGSF3, SREK1IP1, CMTR2, TMEM238, FGFBP1, BTF3, SEC24C, ARHGEF35, PTPRF, CNGA1, TMPRSS11D, AMZ2P1, SF3B3, ELF3, NR2F6, ALS2CL

Transcription factor: ZNF823 (zinc finger protein 823)
